Squamous cell carcinoma_Lung Tissue_GSE1987
Homo sapiens, Harmonizome dataset GEO Signatures of Differentially Expressed Genes for Diseases

Study: GSE1987
Link: http://www.ncbi.nlm.nih.gov/geo/query/acc.cgi?acc=GSE1987
Set type: disease perturbation
Association: gene-disease associations by differential expression of gene following disease perturbation
Measurement: gene expression by microarray

Increased expression (300):
PPIA, RPS18, RPL11, HMGN2, RPS27, RPL31, RPS24, RPS12, RPL37, RPLP0, RPS8, RPS3A, RBM3, PSAP, RPL38, RPL27, RPL37A, NACA, RHOA, RPL27A, AKR1A1, RPL34, ESR1, CSTB, PRSS22,
DGCR2, OGT, LAMP1, NPEPPS, EIF3D, BTN2A1, FLG, SPP1, PRDX4, RAC3, RPL19, ATOX1, AARS1, PDIA4, PRDX1, AIM2, SZT2, PARN, FCGR2B, NDUFA1, RPL15, SIN3B, CD6, RBM4B, SETDB1,
AP3M2, ITPA, METAP1, GRK2, ITGB3, COL10A1, NPM1, GOLGA1, IKBKE, GNPDA1, ZMYM3, NME1, PMS2P3, MNAT1, SLC37A4, RPS16, NSF, CHRNA3, DDX11, SKIC2, KDELR1, EED, TTLL5, PSME2, SURF2,
SLC38A6, PARP2, SRD5A1, CREBZF, CPSF4, PARP1, RPS26, CCNE1, LEF1, ZNF142, IL4, SSR4, TOP6BL, ADAM28, FANCG, BUB3, NFATC2IP, RPL41, MAPK8IP3, XBP1, STMN1, ZNF133, CLSTN3, IGKC, ZNF7,
AMPD2, PHKA2, FEN1, ZNF862, CACTIN, ABCC10, VOPP1, BRD8, ZFP36L1, DCAF11, PPIH, GUSBP11, TTC22, FGF12, JTB, BGN, AKAP17A, CHI3L1, SIT1, VAPB, RPS21, TNK2, SRGAP3, DNMT1, CAD,
ASB4, ZNF623, PSMC2, TEAD3, STARD5, CLSTN1, USP46, RPL13, ACP2, B4GALT3, KNTC1, THUMPD1, RXRB, SLC7A1, BRCA2, RUNX1, ELF4, TMEM63A, AGGF1, RAE1, MYDGF, ACTA2, ADAM8, SNRPC, TBP,
DGKB, TUBA1B, BLM, LSM4, MAGED1, UCKL1, NECAB3, COA1, EIF3H, ACTL8, SNRPD2, GANAB, TRADD, DDX23, TMED2, RAD9A, HERPUD1, EIF4A2, DIDO1, SLC25A42, SCYL3, ORC5, RTCA, POLA2, PYCR1,
FUCA1, IFT20, SLC1A4, RPL36A, VRK1, OFD1, FZD2, RAB30, DEPDC5, NFX1, CYP27B1, WIPI2, FKBP4, FRMPD4, TNFRSF14, LILRP2, NUP133, CRYBB3, HLA-DOB, CLNS1A, RPS15A, RNF187, CTCF, EEF1AKMT3, TMED9,
NPM3, IFITM3, AKR1D1, GARS1, HTRA2, TTLL12, CUL7, DGKA, POLG2, MDC1, COG5, TUBB7P, PRCC, SEZ6L, DPP4, LUC7L3, TPH1, SYDE1, CFDP1, ARFGEF1, MIOS, ODF1, CD3E, ERCC5, RPS9,
DLGAP5, NEUROD2, MCM2, IRF9, SYN1, DPF2, P4HB, KHDC4, SETD1A, FADD, NUP42, EEF1A1, HOXC11, MELK, CTSA, CYP7A1, GLMN, BLNK, RPS7, RAB13, PCGF1, HLA-DPB1, DDB2, TERF2IP, ABCC2,
IRF5, EMG1, SEMA7A, SPG7, B2M, NFRKB, OAS1, HTR2C, C5orf15, GAK, DDT, NCBP1, NEK9, NFKBIE, TOMM34, HLA-DMB, MC2R, PSMD4, TOP2A, CDH16, RPS28, CXCR6, POLR2G, BIRC5, COL2A1,
CEBPA, ZKSCAN4, TRIM23, POU2F1, RPP14, PSD4, ALDH3B2, SHMT2, NME2, MPHOSPH9, ATG14, HSPA8, FDXR, PAK1, AAK1, VPS72, UTP25, MTG1, SNRNP200, PTK6, SEL1L3, RGS10, PSMA2, TENM4, IGHM

Decreased expression (300):
RPL32, IFNA4, LDLR, EHD1, MPRIP, PODXL, TACC1, DBI, MAP3K11, SRY, PKIG, NTNG1, GNA11, GRK5, CDH5, DCC, CFD, YWHAH, CLK3, CYB5R3, REEP5, NEBL, ENTREP1, SORBS3, MACF1,
LRRC32, ATP1B2, TNFAIP1, KANK3, DIRAS3, RAPGEF4, ERG, RRAGA, GABARAPL1, WNT1, EIF1, PTCRA, SPTBN1, CYP3A7, TNNT2, PDLIM1, TYRP1, NOTCH4, MAOB, RHO, PEA15, URM1, TRAK2, ACVRL1, CDKN1C,
STX5, MEF2A, ARIH2, CRYGA, CACNA1A, RGL2, CEP104, RPL5, SRPX, TAGLN2, MTTP, MME, SLC25A44, CDC42, TCP11L1, MYOC, NACC2, TMEM115, NUP98, USP12, PRM1, MAPK3, HAVCR1, PA2G4, TLX1,
ITPKB, BCHE, MFN2, STX2, ATP7A, ETF1, SOX13, STIM1, CTBP2, MAPK7, EMP2, TP53I11, PCBP1, FOLR3, RTL8C, HCN2, FRY, MAP4, TJP2, SGCD, LRRN3, BAP1, ACTR1A, AKR1C4, FHL1,
VSTM4, GPR4, DLST, SGCE, XPNPEP1, KLF9, ZNF32, DPYSL2, JOSD1, AP2A2, NDST1, LTBP4, CSNK1D, ABCB1, KLHL18, DNPEP, HOXA4, CD34, GNG11, LAMA4, CHRD, LMO7, FGF2, CYP51A1, MAPK12,
KLHDC10, GPM6A, ALDH3A2, SIK2, LAMB2, RASSF8, ABLIM3, EIF4A3, TTC28, PRORP, PBX1, HYAL2, FAM107A, IDI1, CDC37, KLC1, FGFR4, GDF10, CALCA, SEC14L1, PPBP, PPP1R12B, NCOA1, LBX1, CALM1,
EFEMP1, ZC3HAV1, SNX1, HEG1, RUNX1T1, HLX, FBXO7, RNF5, TGFB1, ABLIM1, KIAA0232, CRIP2, H3-3B, NECTIN2, FOXF1, MLH1, ABCC9, FOLH1, NDUFAF3, HCFC1, ICAM2, TSPAN9, GPM6B, ARHGAP19, NFIB,
RAMP2, TUBA1A, ID3, RASSF2, TEX261, APBA2, COPG2IT1, NUP188, KAZN, DENND5A, CDH13, RAB11A, SMG6, CHRNA2, RDH11, IFRD1, KCNA3, ANXA3, AGTR1, TCEAL1, RABEPK, STX11, TP53BP2, TRDMT1, ESR2,
SKIL, PPP1R37, KCNJ8, KDR, ARID5A, CA4, TMEM41B, WWTR1, UBE2N, FGFR1, ATF4, CUX1, RXRA, SDC2, R3HCC1, FKBP1B, ZNF609, CRISP2, TCTA, CTNNAL1, LDB2, CAPN2, STRN, MSX1, GARRE1,
CTNND1, JUND, NEDD4L, HEXIM1, RRAS, WASF3, ROCK2, CSRP1, DGKD, WDR82, PPRC1, IFNA21, QKI, DYNC2LI1, CARD10, MGAM, SCN2A, MYL12A, OLFML2A, STOM, SLC10A3, BDNF, C14orf132, GNB1, PART1,
PLCE1, RANBP2, EVI5, MAP1LC3B, DIAPH2, TLE1, ZHX3, FASN, VCL, PTPRB, EIF2S1, RAF1, DOCK9, LARP7, FDPS, UBE2G2, SH2B3, SNX3, ACD, SRF, SLC25A3, CDC42EP2, DUSP8, DLC1, CASC3,
EPB42, GJC2, ETS2, TEAD4, ZNF460, U2AF1, TACC2, ADGRB3, TEK, PDGFB, ADAM7, MAPK11, PRM2, DTX4, CPA1, MOB4, PUF60, ADGRE5, GTPBP10, TCOF1, LEPROT, PPP2CA, NR3C2, TGFBR3, CRIP1
